Organism: Mus musculus
Source: MSigDB 2026.2.Mm, Mammalian Phenotype Ontology

Members (21):
- Clcn7 (chloride channel, voltage-sensitive 7)
- Arl6 (ADP-ribosylation factor-like 6)
- Oat (ornithine aminotransferase)
- Tmem138 (transmembrane protein 138)
- Rho (rhodopsin)
- Fam151b (family with sequence similarity 151, member B)
- Ahi1 (Abelson helper integration site 1)
- Arl3 (ADP-ribosylation factor-like 3)
- Crx (cone-rod homeobox)
- Prph2 (peripherin 2)
- Rorb (RAR-related orphan receptor beta)
- Nr2e1 (nuclear receptor subfamily 2, group E, member 1)
- Pde6b (phosphodiesterase 6B, cGMP, rod receptor, beta polypeptide)
- Sema4a (sema domain, immunoglobulin domain (Ig), transmembrane domain (TM) and short cytoplasmic domain, (semaphorin) 4A)
- Pde6a (phosphodiesterase 6A, cGMP-specific, rod, alpha)
- Prom1 (prominin 1)
- Lpcat1 (lysophosphatidylcholine acyltransferase 1)
- Mitf (melanogenesis associated transcription factor)
- Rpgrip1 (retinitis pigmentosa GTPase regulator interacting protein 1)
- Tulp1 (TUB like protein 1)
- Rs1 (retinoschisis (X-linked, juvenile) 1 (human))

Set: MP_ABNORMAL_PHOTORECEPTOR_OUTER_SEGMENT_NUMBER
deviation from the normal number of the photoreceptor outer segments
Exact source: MP:0020815
